Organism: Homo sapiens
Source: Enrichr library Rummagene transcription factors
Set type: gene sets mined from supplementary tables of open-access papers
Resource: https://rummagene.com/

Genes (63):
DHRS3, DGKI, DERL3, DENND1B, DEFB1, DERL1, DGKZ, DHFR2, DECR1, DEPDC7, DGAT1, DHRS4L1, DHTKD1, DHDH, DGKA, DEGS2, DENND2D, DGCR6, DEPDC5, DEFB106A, DENND1C, DFFB, DFFA, DHRS2, DHRS11,
DEF8, DEPTOR, DHFR, ESS2, DGKQ, DENND2A, DEXI, DEFB106B, DHRSX, DES, DENND2C, DGCR6L, DEF6, DHRS9, DGKG, DHPS, DEFA5, DGCR2, DENND4C, DHCR7, DHX15, DGKE, DEPDC1B, DGAT2, DENND4B,
DGKD, DET1, DHRS4, DERL2, DEDD, DHCR24, DEDD2, DEAF1, DHODH, DHDDS, DEPDC1, DENND5A, DHRS4L2

Gene set: PMC3930188-813067.f1.pdf-42-DEAF1 DEAF1
Study: PMC3930188
